# cyanamide metabolic process

Organism: Aspergillus nidulans FGSC A4
Source: Gene Ontology annotations
Aspect: biological process
Evidence codes: IEA electronic annotation

The chemical reactions and pathways involving cyanamide, NCNH2, a cyanide compound which has been used as a fertilizer, defoliant and in many manufacturing processes. It often occurs as the calcium salt, sometimes also referred to as cyanamide. The citrated calcium salt is used in the treatment of alcoholism.

Genes annotated directly (1):
- ANIA_06421 (putative urea hydro-lyase/cyanamide hydratase): involved in, IEA

Identifier: GO:0018890
Synonyms: cyanamide metabolism
Parent terms: is a xenobiotic metabolic process; is a nitrile metabolic process
